Tfap2c (transcription factor AP-2, gamma) (part 6 of 8)
Mus musculus, UniBind robust binding sites

Method: ChIP-seq peaks with a well-placed motif match, within 1000 bases of a transcription start site; from most of the collection's experiments

Genes with a site, most supported first, continued:
Fsip2, Zc3h15, Gm13686, Itgav, Gm13684, Fam171b, Zswim2, Tfpi, Ctnnd1, Btbd18, Selenoh, Med19, Tmx2, Gm28635, Zdhhc5, Clp1, Serping1, Slc43a1, Rtn4rl2, Slc43a3, Ssrp1, P2rx3, Cnot12, Aplnr, Lrrc55,
Gm13716, ENSMUSG00000081041, ENSMUSG00000082908, ENSMUSG00000083688, Or4b1, Ptprj, Fnbp4, Agbl2, C1qtnf4, ENSMUSG00000082108, Rapsn, Psmc3, Gm13778, Slc39a13, Spi1, Madd, Acp2, ENSMUSG00000086206, Pacsin3, Arfgap2, Lrp4, F2, Arhgap1, Zfp408, Ambra1,
Gm9821, Mir6999, Dgkz, Creb3l1, Phf21a, Mir7000, Cry2, Slc35c1, ENSMUSG00000080860, Syt13, 4631405J19Rik, Trp53i11, Alx4, Ext2, Accs, ENSMUSG00000083009, Gm13889, Alkbh3os1, Alkbh3, Hsd17b12, Mir129-2, Mir129b, ENSMUSG00000075020, Api5, Lrrc4c,
Prr5l, Gm13905, Fjx1, Pamr1, Slc1a2, Cd44, Apip, Pdhx, Ehf, Gm37220, Cat, Abtb2, Nat10, ENSMUSG00000081010, ENSMUSG00000083495, Lmo2, Cd59b, A930018P22Rik, Gm22501, D430041D05Rik, Hipk3, ENSMUSG00000082379, ENSMUSG00000077236, Cstf3, Tcp11l1,
Qser1, Eif3m, ENSMUSG00000083487, ENSMUSG00000098946, ENSMUSG00000099166, ENSMUSG00000099243, Wt1, Wt1os, Them7, 4930527A07Rik, Paupar, Pax6, Elp4, Immp1l, Dnajc24, ENSMUSG00000074981, Gm13902, Arl14ep, ENSMUSG00000082066, Kcna4, Gm13916, Bdnf, Lin7c, Ccdc34, ENSMUSG00000064779,
Fibin, Gm13961, Or4k48, Gm13929, Olfr1319-ps1, Lpcat4, Emc4, Gm22676, Ryr3, Fmn1, ENSMUSG00000085448, Grem1, Scg5, Gjd2, Gjd2os, Actc1, Aqr, Zfp770, Dph6, Gm13972, Cdin1, Gm13977, Meis2, G630016G05Rik, ENSMUSG00000086328,
ENSMUSG00000103562, ENSMUSG00000086462, Gm25514, ENSMUSG00000099470, Gm13981, Mir674, Fam98b, Rasgrp1, Gm28183, 4930412B13Rik, Thbs1, Gm13986, Fsip1, Gm29232, Gpr176, Bub1b, Pak6, Ankrd63, Plcb2, Knstrn, Ivd, Chst14, Rpusd2, Knl1, Rad51,
Gm14137, Ppp1r14d, Vps18, Dll4, Gm14207, ENSMUSG00000082369, Nusap1, Oip5, Ndufaf1, Rtf1, Ltk, Mga, Gm28042, ENSMUSG00000087458, Jmjd7, Sptbn5, Pla2g4e, ENSMUSG00000087555, Pla2g4d, Vps39, Gm52968, Capn3, Zfp106, Haus2, Lrrc57,
Stard9, Ccndbp1, Mapda, Lcmt2, Tubgcp4, Zscan29, Trp53bp1, Gm14978, Ppip5k1, Ckmt1, Ell3, Hypk, Serinc4, Wdr76, Mfap1a, Frmd5, Eif3j1, ENSMUSG00000104603, B2m, Terb2, Patl2, Duoxa1, Shf, Gatm, Coxfa4l3,
Slc30a4, Bloc1s6, Bloc1s6os, Sqor, Sema6d, Slc24a5, Fbn1, ENSMUSG00000053615, Cep152, Cops2, Galk2, Slc27a2, ENSMUSG00000088200, Usp8, Trpm7, Ap4e1, Blvra, Ncaph, Snrnp200, 1810024B03Rik, Ciao1, Tmem127, Dusp2, Adra2b, Gpat2,
Fahd2a, Kcnip3, Prom2, Mall, Mtln, Anapc1, Fbln7, Ttl, ENSMUSG00000087151, Polr1b, Chchd5, ENSMUSG00000082274, Ckap2l, Gm14023, ENSMUSG00000081888, F830045P16Rik, Sirpa, Gm28196, Gm24665, Snrpb, Nop56, Gm24451, Gm14044, Cpxm1, 1700020A23Rik,
Tmem239, ENSMUSG00000100963, Ptpra, Mrps26, 4930473A02Rik, Oxt, Avp, Ubox5, Fastkd5, Lzts3, Ddrgk1, ENSMUSG00000089662, Atrn, ENSMUSG00000085566, Mir6973b, Adam33, Hspa12b, Spef1, Cdc25b, Mavs, Pank2, Gm14233, Rnf24, Adra1d, Gm39938,
Gm14282, Gm14281, Prnp, Prn, Rassf2, Tmem230, Pcna, ENSMUSG00000087377, Prokr2, Shld1, Gm38455, Gm22245, Mcm8, Trmt6, Fermt1, Bmp2, Tmx4, Plcb1, Lamp5, Pak5, Ankef1, Gm36967, Snap25, Mkks, Slx4ip,
Gm56450, Btbd3, Ism1, ENSMUSG00000085071, Tasp1, Ndufaf5, Esf1, Flrt3, ENSMUSG00000086450, Kif16b, Kif16bos, Snrpb2, Pcsk2, Pcsk2os1, ENSMUSG00000086384, Gm11687, Snx5, Mgme1, Ovol2, ENSMUSG00000084837, Zfp133-ps, Polr3f, Dzank1, Rbbp9, Smim26,
Dtd1, Slc24a3, Gm11759, ENSMUSG00000092758, ENSMUSG00000083014, Naa20, Crnkl1, Cfap61, Gm14117, Gm14114, Xrn2, ENSMUSG00000086509, 6430503K07Rik, ENSMUSG00000089316, ENSMUSG00000098763, Pax1dt, Pax1, Foxa2, ENSMUSG00000099304, Sstr4, Cd93, Gm25866, Nxt1, Napb, Cstl1,
Cst11, Cst3, ENSMUSG00000074739, Gm14130, Syndig1, ENSMUSG00000074737, Zfp120, Zfp1001, ENSMUSG00000083964, ENSMUSG00000082740, Zfp345, Gm14121, Acss1, E130215H24Rik, Vsx1, Gm28450, Entpd6, Pygb, ENSMUSG00000082341, Ninl, Nanp, ENSMUSG00000088433, Nsfl1c, Sdcbp2, Snph,
Tmem74b, Psmf1, Gm14153, Rspo4, Rspo4os, Angpt4, Fam110a, Slc52a3, Scrt2, Srxn1, Tcf15, Csnk2a1, Tbc1d20, Rbck1, Gm14165, Nrsn2, 6820408C15Rik, Zcchc3, Defb19, Gm55214, Defb36, ENSMUSG00000089684, Rem1, Mcts2, ENSMUSG00000082318,
Cox4i2, Tpx2, Foxs1, Dusp15, Ttll9, Pdrg1, Xkr7, Hck, Tspyl3, Pofut1, Plagl2, Kif3b, Nol4l, ENSMUSG00000079001, Commd7, Dnmt3c, Efcab8, Bpifb2, Bpifb6, ENSMUSG00000081013, Bpifa3, Bpifa1, Bpifb5, Cdk5rap1, 1700003F12Rik,
Actl10, Necab3, Pxmp4, ENSMUSG00000085483, Rpl5-ps2, Gm14215, Eif2s2, Ahcy, ENSMUSG00000109877, Itch, Dynlrb1, Pigu, Mir695, Ncoa6, Acss2os, Myh7b, Mir499, Trpc4ap, Edem2, Procr, Mmp24, Eif6, Gm16098, Sack1c, Uqcc1,
Gdf5, Ergic3, 6430550D23Rik, Fer1l4, Nfs1, Romo1, Rbm39, Norad, Gm14173, ENSMUSG00000076230, Epb41l1, Aar2, Gm14169, 4930405A21Rik, Myl9, Rab5if, 5430405H02Rik, Gm14248, Ndrg3, Mtcl2, Tldc2, Rpn2, Mroh8, Manbal, Nnat,
Platr27, Ctnnbl1, Vstm2l, Tti1, Rprd1b, 2010009K17Rik, 1700060C20Rik, D630003M21Rik, Mir7685, Bpi, Snhg11, Arhgap40, Slc32a1, Gm14204, Gm14205, Actr5, Mir3474, Ppp1r16b, Sack1d, ENSMUSG00000104628, 4933416E03Rik, Gm14223, Gm826, Mafb, ENSMUSG00000078955,
ENSMUSG00000094247, Top1, Plcg1, Lpin3, Gm16751, Emilin3, Gm14242, Ptprt, 9430021M05Rik, Gm11451, ENSMUSG00000082514, L3mbtl1, Sgk2, Mir7003, Jph2, Gdap1l1, Fitm2, ENSMUSG00000053353, R3hdml, Hnf4a, Ttpal, Serinc3, 0610039K10Rik, Pkig, Ada,
Kcnk15, Pabpc1l, Stk4, Kcns1, Wfdc12, Wfdc15a, Svs5, Mir7678, Matn4, Sys1, Gm14302, Gm20458, Trp53tg5, Pigt, ENSMUSG00000086179, Wfdc10, Wfdc9, Wfdc13, Snx21, Gm14397, Slc35h1, Elmo2, Zfp663, Slc13a3, Trp53rka,
Slc2a10, Eya2, ENSMUSG00000085274, Zmynd8, Gm11465, Sulf2, ENSMUSG00000085618, Gm11467, Gm14267, Prex1, Trp53rkb, Arfgef2, Cse1l, Stau1, Gm11470, Ddx27, Gm11472, Rnf114, Spata2, Snai1, ENSMUSG00000093476, Cebpb, Gm14321, Ptpn1, Ripor3,
Gm14236, Gm52960, Gm14235, ENSMUSG00000087648, Kcng1, Sall4, ENSMUSG00000086348, ENSMUSG00000052368, Gm14258, Tshz2, Bcas1os2, Cyp24a1, Pfdn4, Gm16796, 4930470P17Rik, Dok5, Gm14263, Gm14266, Gm26489, Cbln4, ENSMUSG00000083793, Mc3r, Rtf2, LOC118568483, Gcnt7,
Fam209, ENSMUSG00000081344, Bmp7, Spo11, Rae1, Gm20490, ENSMUSG00000087442, Ctcfl, ENSMUSG00000087382, Zbp1, ENSMUSG00000086114, Cimip1, Ankrd60, Rab22a, Ppp4r1l-ps, Mir6340, Gm18917, Stx16, Gnasas1, ENSMUSG00000098342, ENSMUSG00000098535, Gm20721, Atp5f1e, Prelid3b, Zfp831,
Edn3, Gm14616, Gm14399, Gm14305, Gm14407, Gm14410, Zfp970, Gm14403, Gm14325, Gm14326, Zfp971, Zfp931, Phactr3, Sycp2, Ppp1r3d, Fam217b, Cdh26, ENSMUSG00000061897, Gm14293, Cdh4, Taf4, 4921531C22Rik, Mtg2, Hrh3, Gata5,
B230312C02Rik, Ntsr1, Ogfr, Col9a3, Tcfl5, Dido1, Gid8, Slc17a9, Bhlhe23, ENSMUSG00000087550, Mir124a-3, ENSMUSG00000098051, Nkain4, Gm14341, Kcnq2, Eef1a2, Srms, Fndc11, Gmeb2, Stmn3, Rtel1, Zgpat, Arfrp1, Slc2a4rg-ps, Tpd52l2,
Sox18, Rgs19, Oprl1, Pcmtd2, Polr3k, ENSMUSG00000083397, Hnf4g, Zfhx4, ENSMUSG00000103848, Gm6162, Pkia, Il7, Gm16685, Gm7103, Gm5841, 1700003N22Rik, Stmn2, Gm23670, C230057A21Rik, Gm15467, ENSMUSG00000081657, Mrps28, Gm37616, 4930539M17Rik, ENSMUSG00000103011,
Pag1, ENSMUSG00000103698, Fabp4, Impa1, Zfand1, Chmp4c, Snx16, Gm22795, Ralyl, ENSMUSG00000102215, Gm2474, Lrrcc1, Rbis, Ca13, Gm5843, ENSMUSG00000094598, Gm37836, ENSMUSG00000095827, Mir124a-2, Mir124-2hg, Bhlhe22, Cyp7b1, Armc1, Mtfr1, Gm6141,
ENSMUSG00000082766, Crh, ENSMUSG00000106182, Hps3, Hltf, Agtr1b, ENSMUSG00000087775, Gm37136, Nlgn1, ENSMUSG00000074664, Spata16, Ect2, 1700125G22Rik, Tnfsf10, Ghsr, ENSMUSG00000109716, Tnik, 1700112D23Rik, Eif5a2, Rpl22l1, ENSMUSG00000103827, Egfem1, Mecom, ENSMUSG00000085702, ENSMUSG00000065361,
ENSMUSG00000102505, Actrt3, Mynn, Lrrc34, Lrriq4, Gpr160, Prkci, Cldn11, Slc7a14, Gm38025, Zmat3, Pik3ca, Kcnmb3, Gnb4, Usp13, Pex5l, Ttc14, ENSMUSG00000044434, Dnajc19, ENSMUSG00000098795, Sox2ot, Gm42692, Gm42693, Gm38509, 1700017M07Rik,
Atp11b, Dcun1d1, ENSMUSG00000085655, ENSMUSG00000106096, Mccc1, Mccc1os, Qrfpr, Smim43, Exosc9, Bbs7, Trpc3, Gm12376, Bltp1, Adad1, Cetn4, Bbs12, Gm43439, Fgf2, ENSMUSG00000054779, Afg2a, Nudt6, 4930594O21Rik, Spry1, Gm42922, Gm43414,
Gm5148, Gm7815, Fat4, Gm43539, Slc25a31, Mfsd8, Abhd18, Gm2011, 6430590A07Rik, Larp1b, 2400006E01Rik, D3Ertd751e, Sclt1, ENSMUSG00000099285, 2610316D01Rik, Pabpc4l, ENSMUSG00000072387, ENSMUSG00000037910, Gm5846, Gm2328, Gm29741, Pcdh18, Slc7a11, Gm29230, Gm5103,
Ndufc1, Naa15, Setd7, 5031434O11Rik, Gm38200, Gm37261, Maml3, Gm30074, Gm37007, Cog6, Lhfpl6, Gm42901, ENSMUSG00000105397, Nhlrc3, Proser1, Gm24851, Ufm1, Trpc4, Postn, ENSMUSG00000104831, Supt20, Smad9, Rfxap, Sertm1, Ccna1,
4931419H13Rik, Ccdc169, Sohlh2, Gm8177, Tm4sf1, ENSMUSG00000105452, ENSMUSG00000083538, Wwtr1, Commd2, Gm42511, Gm18867, Selenot, Erich6, AU022133, Siah2, 4930593A02Rik, Rpl13-ps6, Gm43570, Igsf10, Gm38186, Gm8276, Gm2756, Mbnl1, P2ry1, ENSMUSG00000102564,
Gm8388, Mme, Plch1, ENSMUSG00000103905, Miso1, Slc33a1, Gm26850, Gmps, Gm20657, Kcnab1, Ssr3, ENSMUSG00000048916, ENSMUSG00000103513, Tiparp, 4931440P22Rik, Gm5847, Mir8120, Gm37131, Ccnl1, Gm37305, Gm37078, ENSMUSG00000102914, Veph1, Shox2, Rsrc1,
Mlf1, Gfm1, Lxn, Rarres1, Mfsd1, ENSMUSG00000103206, Gm412, Il12a, Gm7270, 1110032F04Rik, Gm17641, Ift80, Smc4, Trim59, Ppm1l, B3galnt1, Nmd3, Slitrk3, Gm37193, Gm25846, Golim4, Fstl5, Gm38195, Fnip2, 4930589L23Rik,
ENSMUSG00000103564, Ppid, Etfdh, 4930579G24Rik, Rxfp1, Tmem144, Gask1b, ENSMUSG00000102191, ENSMUSG00000087123, Gria2, Glrb, ENSMUSG00000102710, Ctso, Gucy1b1, Gucy1a1, Map9, Npy2r, Gm43347, Rbm46, Lrat, Rbm46os, ENSMUSG00000102595, Plrg1, Dchs2, Sfrp2,
Gm26771, Gm7115, Tlr2, Tmem131l, Mnd1, Trim2, Tmem154, Fbxw7, Mir466k, Sh3d19, Prss48, Lrba, Gm26343, Gm37025, Dclk2, Gm37855, Kirrel1, Arhgef11, ENSMUSG00000093230, Lrrc71, Pear1, Ntrk1, Insrr, Prcc, Mettl25b,
Isg20l2, Crabp2, Bcan, Gpatch4, Naxe, Ttc24, 1700113A16Rik, ENSMUSG00000097428, Gm3764, ENSMUSG00000092876, Mir3093, Mir9-1, Rhbg, Cct3, Tsacc, Smg5, Paqr6, ENSMUSG00000096792, ENSMUSG00000078691, Slc25a44, Sema4a, Gm37584, Rab25, ENSMUSG00000074479, Ssr2,
Arhgef2, ENSMUSG00000093390, Rxfp4, Rit1, Syt11, ENSMUSG00000078684, Fdps, ENSMUSG00000105204, Clk2, Scamp3, Entrep3, Mir92b, Muc1, Krtcap2, Trim46, Dpm3, Slc50a1, ENSMUSG00000086389, Efna3, Adam15, Dcst1, Zbtb7b, Pmvk, Kcnn3, Adar,
Chrnb2, Ube2q1, 4632404H12Rik, She, Il6ra, Gm42809, Ltap1, Ubap2l, Gm53012, Tpm3, Nup210l, Rab13, Rps27, Jtb, Slc39a1, Dennd4b, Gatad2b, ENSMUSG00000105350, Npr1, Ilf2, Snapin, Chtop, S100a14, S100a16, S100a4,
S100a8, ENSMUSG00000105819, ENSMUSG00000105892, 4930529C04Rik, ENSMUSG00000082826, Gm52952, Sprr2f, Sprr2h, Adrm1b, Lce1b, Gm4202, Lce1j, Lce1l, Lce3a, Lce3b, Lce3c, Crct1, Flg, Gm55943, ENSMUSG00000104229, Gm37430, Gm37882, Gm37001, Gm16561, Them4,
Rorc, Lingo4, Gm43401, Tdrkh, ENSMUSG00000097515, Gm42463, Mrpl9, Oaz3, ENSMUSG00000104695, Riiad1, Celf3, Snx27, Tuft1, ENSMUSG00000085250, Gm15264, Pogz, Psmb4, Rfx5, Pi4kb, Gm15265, Psmd4, Pip5k1a, Gabpb2, Gm16740, Prune1,
Mindy1, Anxa9, Setdb1, Gm37500, Gm5070, Gm4349, Arnt, Hmgb1-ps5, Hormad1, Rps10-ps1, Ensa, Mir7014, Tars2, Rprd2, Ciart, Aph1a, Ca14, Anp32e, Plekho1, Gm43554, Mtmr11, Sf3b4, ENSMUSG00000097204, Sv2a, Bola1,
H2ac21, H2ac20, Gm15444, ENSMUSG00000106431, H2ac19, Gm20632, ENSMUSG00000106587, H2ac18, Gm20634, ENSMUSG00000105610, H4c14, Gm38227, H3c13, Gm42743, H2bc18, Gm20628, ENSMUSG00000095701, Platr30, ENSMUSG00000097299, ENSMUSG00000097539, ENSMUSG00000097041, ENSMUSG00000064796, Terc, ENSMUSG00000104642, Gm43534,
Ankrd34a, Lix1l, Rbm8a, 6330549D23Rik, Ankrd35, Nudt17, Pdzk1, Cd160, Gphr, Gja5, 4930573H18Rik, Chd1l, Gm43075, Fmo5, Mir7225, Sec22b, Gm15999, Notch2, Reg4, Gm42821, Hmgcs2, Phgdh, Zfp697, ENSMUSG00000082185, Gm12427,
Gm12431, ENSMUSG00000085121, Gm12441, Tbx15, Gm43120, ENSMUSG00000080832, Gdap2, Wdr3, Tent5c, ENSMUSG00000053957, Gm12485, Gm43463, Man1a2, Vtcn1, Trim45, Gm12488, Ttf2, Ptgfrn, Gm43467, Gm42939, Gm42938, Gm42538, Atp1a1, Gm43135, Ngf,
Gm42682, Tspan2, Tspan2os, Sycp1, Nras, Ampd1, Bcas2, Gm43060, Trim33, Syt6, Gm43066, Hipk1, Dclre1b, Ap4b1, Gm43064, Rsbn1, Phtf1, Phtf1os, Gm42702, Gm23077, Gm29560, Gm24223, Gm29572, ENSMUSG00000089999, Gm43584,
ENSMUSG00000105355, Kcnd3, Kcnd3os, Ddx20, Inka2, Rap1a, ENSMUSG00000000562, Gm53046, Wdr77, Atp5pb, Gm42890, Gm6522, Gm38244, Dennd2d, Dram2, Cept1, Lrif1, Kcna3, Kcna2, Slc16a4, Gm5279, Kcnc4, Slc6a17, Strip1, ENSMUSG00000078604,
Ahcyl1, Csf1, ENSMUSG00000105944, Gstm5, 4933431E20Rik, Gstm7, ENSMUSG00000049231, Gstm1, ENSMUSG00000087357, Gstm4, Ampd2, Gm12500, Gnai3, Cyb561d1, Atxn7l2, Sypl2, ENSMUSG00000105961, ENSMUSG00000083462, Psma5, ENSMUSG00000085102, Mybphl, Celsr2, Sars1, Cfap276, Elapor1,
ENSMUSG00000088185, Tmem167b, Taf13, Clcc1, Gm27244, Stxbp3, Henmt1, ENSMUSG00000051638, Slc25a54, ENSMUSG00000105638, Slc25a24, Gm19391, Vav3, Ntng1, ENSMUSG00000105509, Gm6602, Rnpc3, Col11a1, Olfm3, S1pr1, Gm9889, Extl2, Slc30a7, Gm26358, Dbt,
Sass6, Trmt13, Palmd, 4930455H04Rik, ENSMUSG00000092666, Plppr4, Plppr5, ENSMUSG00000097311, Mir137, ENSMUSG00000093000, ENSMUSG00000104178, Dpyd, Ptbp2, Rwdd3, Gm9353, Tlcd4, F3, Gm43823, Abcd3, Abca4, Dnttip2, Gm4610, Gm43569, Fnbp1l, Pde5a,
4930447N08Rik, Arln, 4933405D12Rik, Synpo2, Sec24d, Mettl14, Prss12, ENSMUSG00000105784, Snora24, ENSMUSG00000104960, ENSMUSG00000104670, Ndst3, Tram1l1, ENSMUSG00000096544, Ugt8a, Arsj, ENSMUSG00000105233, Camk2d, Gm42974, Ank2, Gm16958, ENSMUSG00000105116, Gm42525, Gm43355, Larp7,
Zgrf1, Neurog2, Tifa, Ap1ar, Gm43653, Gm43656, Gm43824, ENSMUSG00000074236, Pitx2, Gm43697, Enpep, Pou5f1-rs4, Elovl6, Gm35986, Egf, Gar1, Pla2g12a, Mcub, Sec24b, ENSMUSG00000106276, Col25a1, Etnppl, Ostc, Rpl34, Gm42997,
Gm43349, ENSMUSG00000105558, Lef1, Lef1os1, Hadh, Gm42881, Dkk2, Aimp1, Tbck, Gm22322, Gm42873, Ints12, Gstcd, Arhgef38, Ppa2, Gm43254, Tet2, Gm42567, ENSMUSG00000105595, Cxxc4, Mir1895, ENSMUSG00000097911, ENSMUSG00000097031, Tacr3, ENSMUSG00000105559,
Cenpe, Bdh2, Slc9b2, Slc9b1, Cisd2, ENSMUSG00000083610, Gm43430, Slc39a8, Bank1, Gm43356, Ddit4l, H2az1, ENSMUSG00000105676, Dnajb14, Lamtor3, Gm43689, Dapp1, Gm5105, 0610031O16Rik, Adh5, Tspan5, Stpg2, Gm6214, Pdha2, Unc5c,
ENSMUSG00000089737, Bmpr1b, Gbp7, Gbp3, Gm19166, Kyat3, Gtf2b, Gm24457, 9530052C20Rik, 4930519L02Rik, ENSMUSG00000105811, Gm43445, Selenof, Hs2st1, Rpl9-ps8, Sh3glb1, Odf2l, Col24a1, Znhit6, Ccn1, ENSMUSG00000097183, Mcoln2, Gm43334, Ssx2ip, Ctbs,
Rpf1, ENSMUSG00000048652, ENSMUSG00000105529, Prkacb, Ttll7, Gm23131, Gm43573, Gm42647, Adgrl4, Ifi44l, Ptgfr, Gm43618, Gm2939, ENSMUSG00000105698, Nexn, Miga1, Gm43859, Ak5, AI115009, St6galnac5, ENSMUSG00000104964, Gm22206, St6galnac3, Gm25757, Msh4,
Rabggtb, ENSMUSG00000065463, Gm43400, Slc44a5, Lhx8, Cryz, Tyw3, Erich3, Lrriq3, Fpgt, Negr1, ENSMUSG00000085084, Ptger3, 1810013D15Rik, Cth, Ankrd13c, Srsf11, Lrrc40, Gm43362, Lrrc7, Wls, Mir3471-2, Lyn, Rps20, Gm24016,
Gm24125, Mos, Plag1, Chchd7, Sdr16c5, Penk, ENSMUSG00000085996, Gm11780, Bpnt2, ENSMUSG00000083228, Fam110b, Sdcbp, Nsmaf, Gm11803, Tox, Ca8, Gm11809, Chd7, Clvs1, Gdf6, ENSMUSG00000083220, Mir684-2, Ccne2, Ints8, Dpy19l4,
Fsbp, Gem, Tmem67, Rbm12b2, Gm11839, Gm11841, Rbm12b1, Cibar1, Gm11847, Triqk, Runx1t1, Otud6b, Gm11837, Necab1, Calb1, Osgin2, Ripk2, Parail, Mmp16, ENSMUSG00000050550, ENSMUSG00000082320, Rmdn1, Ttpa, Ggh, Nkain3,
Gm25977, Prdm13, Tstd3, Usp45, Pnisr, Coq3, Faxc, Fbxl4, Pou3f2, ENSMUSG00000107859, ENSMUSG00000082876, Mms22l, Klhl32, Ndufaf4, ENSMUSG00000046219, Gm11906, ENSMUSG00000081789, Fut9, Manea, Epha7, Gm11915, Gm11918, Bach2, ENSMUSG00000087049, Casp8ap2,
Mdn1, Lyrm2, ENSMUSG00000094344, Rragd, Ube2j1, Gabrr1, Srsf12, Gm11934, Rngtt, Spaca1, ENSMUSG00000095588, Akirin2, Rars2, Orc3, Slc35a1, Smim8, ENSMUSG00000082367, Platr9, ENSMUSG00000082709, Mob3b, C9orf72, ENSMUSG00000084828, Gm12365, Lingo2, Gm12381,
Tmem215, Smu1, Bag1, Chmp5, Aqp7, Aqp3, Nol6, Gm22888, Ubap2, Dcaf12, Myorg, ENSMUSG00000087623, Rpp25l, Arid3c, Sigmar1, Galt, Il11ra1, Spata31g1, Vcp, Fancg, Pigo, Stoml2, Atosb, ENSMUSG00000096974, Atp8b5,
Arhgef39, Ca9, ENSMUSG00000087142, Tpm2, Npr2, ENSMUSG00000092675, Gm12473, Hint2, Glipr2, Rnf38, ENSMUSG00000086211, Pax5, Zcchc7, Grhpr, Zbtb5, 1700055D18Rik, Tomm5, Frmpd1os, Trmt10b, Exosc3, Gm829, Aldh1b1, Igfbpl1, Tdrd7, Tmod1,
Xpa, Foxe1, ENSMUSG00000087383, Trmo, Gm22247, Trim14, Gm16731, Coro2a, Gabbr2, Gm12425, Galnt12, Col15a1, ENSMUSG00000087500, ENSMUSG00000098999, ENSMUSG00000098518, Stx17, Msantd3, Tmeff1, Plppr1, Pgap4, Rnf20, Ppp3r2, Grin3a, ENSMUSG00000082267, Gm12466,
Smc2, Smc2os, Nipsnap3a, Nipsnap3b, Abca1, Lexis1, Mexis, Fsd1l, Fktn, Tal2, ENSMUSG00000083985, Zfp462, ENSMUSG00000087614, Rad23b, Gm22150, Klf4, Gm12506, Actl7b, Gm26657, ENSMUSG00000080370, Elp1, Abitram, Frrs1l, ENSMUSG00000085654, Ptpn3,
Gm12538, Pakap, Svep1, ENSMUSG00000086470, Ecpas, Zkscan16, Gng10, Ugcg, Hsdl2, Inip, Slc46a2, Mup-ps26, ENSMUSG00000081755, Zfp37, Slc31a2, Slc31a1, Fkbp15, Rnf183, Wdr31, Bspry, Hdhd3, ENSMUSG00000086139, Zfp618, Kif12, Mir455,
Akna, Whrn, Atp6v1g1, Tnfsf15, Tnfsf8, Tnc, Pappa, Astn2, Gm11249, Brinp1, Gm11225, Cdk5rap2, Megf9, Tle1, C630043F03Rik, ENSMUSG00000081871, Rasef, ENSMUSG00000085034, Frmd3, Dmac1, Ptprd, B230208B08Rik, Lurap1l, ENSMUSG00000099273, Mpdz,
Zdhhc21, Cer1, Ttc39b, Bnc2, Sh3gl2, Saxo1, ENSMUSG00000085108, Rps6, Slc24a2, Mllt3, Gm12631, Focad, Hacd4, ENSMUSG00000073809, Gm13286, ENSMUSG00000086074, ENSMUSG00000094498, Gm13283, Gm13284, Gm49890, Mtap, ENSMUSG00000107513, Cdkn2a, Cdkn2b, Dmrta1,
ENSMUSG00000081876, Elavl2, Gm12669, Caap1, Plaa, Ift74, Mysm1, ENSMUSG00000086251, Jun, Fggy, Hook1, 9530080O11Rik, Cyp2j13, ENSMUSG00000085710, 0610025J13Rik, Gm12846, L1td1, I0C0044D17Rik, Dock7, Atg4c, ENSMUSG00000070891, Foxd3, ENSMUSG00000092763, Pgm1, Ror1,
Ube2uos, ENSMUSG00000081553, Cachd1, Raver2, Jak1, Ak4, Lepr, ENSMUSG00000084208, ENSMUSG00000082264, Pde4b, Sgip1, Dnai4, Slc35d1, Gm12715, ENSMUSG00000093365, Dab1, Fyb2, Plpp3, ENSMUSG00000083780, Pcsk9, Bsnd, Tmem61, Dhcr24, Cimap2, Ttc22,
Pars2, Acot11, Ssbp3, Cyb5rl, Mrpl37, Cdcp2, Tmem59, Tceanc2, Lrrc42, Ift25, Dio1, ENSMUSG00000082279, Dmrtb1, ENSMUSG00000087195, Magoh, Czib, Slc1a7, Podn, Scp2, Echdc2, Zyg11a, Zyg11b, Gpx7, Orc1, Prpf38a,
Gm20731, Zfyve9, Txndc12, Kti12, Rab3b, Nrdc, Osbpl9, Calr4, 9630013D21Rik, Elavl4, Agbl4, Bend5, Spata6, Slc5a9, Trabd2b, Gm12830, ENSMUSG00000085323, Foxe3, Cmpk1, Gm24045, Stil, Tal1, Pdzk1ip1, Cyp4x1, Cyp4x1os,
Cyp4b1-ps2, Atpaf1, Gm29434, Kncn, Tmem275, Dmbx1, Faah, Lrrc41, Uqcrh, Rad54l, Lurap1, P3r3urf, Gm49337, Gm12951, ENSMUSG00000028698, Ccdc17, C530005A16Rik, Nasp, Akr1a1, Mutyh, Toe1, Hpdl, ENSMUSG00000086417, Rpl36-ps8, Zswim5,
ENSMUSG00000086890, Eif2b3, Ptch2, Dynlt4, Btbd19, Plk3, ENSMUSG00000070834, Rps8, Gm26330, Snord55, 1700012C08Rik, Rnf220, ENSMUSG00000087228, Eri3, Dmap1, Gm12844, Gm17114, Ccdc24, Atp6v0b, Dph2, Artn, Kdm4a, Mir7226, Ptprf, Cdc20,
Mpl, Tie1, ENSMUSG00000080857, 2610528J11Rik, Ebna1bp2, Cfap57, Or13p10, Or10ak16, Slc2a1, Gm12868, Zfp691, Cldn19, Ybx1, Ppih, Ccdc30, Gm12957, Frg2f1, Guca2b, Hivep3, Edn2, Foxo6, Scmh1, Cited4, Exo5, Zfp69,
Smap2, Col9a2, Zmpste24, Rlf, ENSMUSG00000083679, Ppt1, Mfsd2a, ENSMUSG00000086443, Trit1, Bmp8b, Oxct2b, Gm17244, Ppie, Hpcal4, Nt5c1a, Heyl, Oxct2a, Bmp8a, ENSMUSG00000087307, Gm12922, Ndufs5, Rhbdl2, Mycbp, 1700021L23Rik, ENSMUSG00000084757,
Pou3f1, ENSMUSG00000098760, Utp11, Sf3a3, Inpp5b, Mir698, Gm12915, Mtf1, Maneal, Epha10, 1700125G02Rik, Cdca8, Airim, Rspo1, Gm32371, Dnali1, Snip1, Meaf6, Gm12932, Zc3h12a, Csf3r, Mrps15, Lsm10, Map7d1, Trappc3,
Col8a2, Adprs, Tekt2, Ago1, Ago4, Clspn, 5730409E04Rik, Gm12933, Psmb2, Tfap2e, Gm24161, Gm25604, Zmym4, Tmem35b, Dlgap3, Gjb4, Gjb5, CK137956, Csmd2, Zscan20, Gm12958, Phc2, Zfp362, Trim62, Azin2,
Ak2, Rnf19b, 1700086P04Rik, Tmem54, Hpca, Fndc5, Yars1, S100pbp, Nhsl3, ENSMUSG00000087575, Sync, Rbbp4, Zbtb8os, Zbtb8a, Zbtb8b, Bsdc1, Tssk3, Fam229a, Marcksl1, Hdac1, Tmem234, Eif3i, Iqcc, Txlna, Kpna6,
Mir7016, Tmem39b, Khdrbs1, Ptp4a2, Spocd1, 1700003M07Rik, Adgrb2, Col16a1, ENSMUSG00000085517, Hcrtr1, Tinagl1, Serinc2, Fabp3, ENSMUSG00000073752, Zcchc17, Snrnp40, Pum1, ENSMUSG00000095119, Sdc3, Matn1, Ptpru, Mecr, Gm12992, Gm50475, ENSMUSG00000084869,
ENSMUSG00000083368, Oprd1, Ythdf2, Taf12, Rab42, Rcc1, Snora73a, Snora73b, Snhg3, Med18, Sesn2, Gm12981, Dnajc8, Eya3, Xkr8, Smpdl3b, Rpa2, Themis2, ENSMUSG00000081647, Stx12, Gm13033, Wasf2, Cd164l2, Sytl1, Tmem222,
Wdtc1, Slc9a1, Mir5122, Tent5b, Kdf1, Nudc, Nr0b2, Gpatch3, Gpn2, Dhdds, Ubxn11, Sh3bgrl3, Cep85, Zfp593, Pdik1l, Stmn1, ENSMUSG00000092812, ENSMUSG00000083001, Maco1, Rhd, Tmem50a, Runx3, ENSMUSG00000086884, Ncmap, Mir700,
Rcan3, Nipal3, ENSMUSG00000080474, Il22ra1, Pnrc2, Lypla2, ENSMUSG00000059291, E2f2, Asap3, Gm37583, Ephb2, C1qc, 1700037C06Rik, Gm13001, Wnt4, ENSMUSG00000101493, ENSMUSG00000070667, Usp48, ENSMUSG00000085823, Eif4g3, Ddost, Mir7019, AB041806, Fam43b, ENSMUSG00000083326,
Mul1, Camk2n1, Pla2g2c, Ubxn10, Pla2g2d, Pla2g5, Otud3, Rnf186, Htr6, ENSMUSG00000110296, Nbl1, Micos10, Akr7a5, Slc66a1, ENSMUSG00000087943, ENSMUSG00000092909, ENSMUSG00000080708, Mrto4, Emc1, ENSMUSG00000094359, Mir7020, Pax7, 4933427I22Rik, Gm13029, Igsf21,
Arhgef10l, Rcc2, Padi4, Padi1, Padi2, Gm26226, Sdhb, Atp13a2, Mfap2, Szrd1, Fbxo42, Cplane2, Arhgef19, ENSMUSG00000085395, Epha2, Fam131c, Clcnka, ENSMUSG00000086061, Hspb7, Tmem82, Plekhm2, Ddi2, Ctrcos, Ctrc, ENSMUSG00000085922,
Fhad1, Gm13062, Gm13052, ENSMUSG00000110067, Prdm2, Pdpn, Lrrc38, ENSMUSG00000081792, Pramel1, ENSMUSG00000083930, Pramel13, Gm13126, Dhrs3, Vps13d, Tnfrsf8, Gm13223, Smarca5-ps, Gm13226, Gm13234, Gm13231, ENSMUSG00000082334, Gm13238, ENSMUSG00000081595, ENSMUSG00000082195, Zfp992,
ENSMUSG00000073716, Gm13245, Vmn2r-ps16, ENSMUSG00000096366, ENSMUSG00000093919, ENSMUSG00000094017, Gm13142, ENSMUSG00000082779, ENSMUSG00000095054, ENSMUSG00000081627, Gm13135, Zfp982, Gm15951, ENSMUSG00000096440, ENSMUSG00000081179, ENSMUSG00000083642, Miip, Fv1, Mfn2, Plod1, 2510039O18Rik, Nppa, Mthfr, Clcn6, ENSMUSG00000078494,
Agtrap, Mad2l2, Draxin, Fbxo6, Fbxo44, Fbxo2, Disp3, Ubiad1, Mtor, Angptl7, Exosc10, Srm, Tardbp, Casz1, Pex14, Dffa, Cort, Cenps, Pgd, Kif1b, Ube4b, Rbp7, Lzic, Nmnat1, Ctnnbip1,
Clstn1, Pik3cd, Tmem201, Slc25a33, Spsb1, H6pd, Gm13067, Gpr157, Slc2a5, ENSMUSG00000087094, Ca6, Eno1, Rere, ENSMUSG00000085787, Gm13091, Errfi1, 1700045H11Rik, Park7, Tnfrsf9, Per3, Vamp3, Gm13090, Dnajc11, Thap3, Phf13,
Klhl21, Gm9768, Zbtb48, Plekhg5, Hes2, Rpl22, Chd5, Kcnab2, Nphp4, Gm833, Ajap1, A430005L14Rik, Dffb, Cep104, Lrrc47, Smim1, Trp73, Gm26036, Tprg1l, Megf6, Arhgef16, Prdm16os, Ttc34, Mmel1, Tnfrsf14,
Hes5, Gm20421, Pank4, Plch2, Gm10564, Pex10, Faap20, Prkcz, Gabrd, Cfap74, ENSMUSG00000082429, Cdk11b, Gm16023, Mmp23, Fndc10, Ssu72, Vwa1, Ccnl2, Acap3, Pusl1, C1qtnf12, Sdf4, B3galt6, Ttll10, Gm13648,
9430015G10Rik, Rnf223, AW011738, Noc2l, Samd11, ENSMUSG00000111895, Gm43530, ENSMUSG00000106588, Fam133b, Gm43017, ENSMUSG00000104950, ENSMUSG00000092698, Krit1, Ankib1, Lrrd1, Akap9, Cyp51, Fzd1, ENSMUSG00000104656, Cdk14, Cldn12, Gtpbp10, Cfap69, Steap2, Steap1,
Tubb4b-ps1, Zfp804b, Steap4, ENSMUSG00000105068, Sri, Gm23993, Adam22, Abcb1a, Abcb4, Gm17936, Dmtf1, Elapor2, Gm15734, Grm3, Sema3d, Sema3a, Dnd1-ps, Sema3e, Pclo, Gm26918, Gm52805, Speer8-ps1, ENSMUSG00000105300, 4930519H02Rik, Cacna2d1,
Sema3c, Gnai1, Gm32102, Magi2, 4921504A21Rik, Gm21009, Gm43680, ENSMUSG00000105036, Rsbn1l, A630072M18Rik, Gsap, Fgl2, Fam185a, Ccdc146, Gm6543, Armc10, Fbxl13, ENSMUSG00000081242, Psmc2, Dnajc2, Slc26a5, Gm16113, Reln, Gm25459, Gm43110,
Orc5, 6030443J06Rik, A930003O13Rik, Lhfpl3, ENSMUSG00000106269, Kmt2e, 5031425E22Rik, ENSMUSG00000088359, Gm43566, ENSMUSG00000105987, Tomm7, Snhg26, Klhl7, Nup42, Nos3, ENSMUSG00000086769, Asic3, Cdk5, Slc4a2, Gbx1, Asb10, Drc11l, Chpf2, Mir671, Nub1,
Wdr86, Crygn, Rheb, Prkag2os2, Prkag2, 2900005J15Rik, Gm19088, Galnt11, ENSMUSG00000054116, Kmt2c, Xrcc2, Actr3b, ENSMUSG00000104651, ENSMUSG00000105422, ENSMUSG00000105786, Dpp6, Htr5a, Insig1, Gm26608, En2, Cnpy1, Rbm33, 9530036O11Rik, Rnf32, Nom1,
Mnx1, ENSMUSG00000105999, Il6, Tyms, Gm4961, Garem2, 3110082J24Rik, Drc1, Otof, Cimip2c, Slc35f6, Mir5625, Mapre3, ENSMUSG00000106229, Agbl5, Ost4, Khk, Cgref1, Abhd1, Preb, Tcf23, Slc30a3, Gm9924, Dnajc5g, Ucn,
Mpv17, Eif2b4, Snx17, Ppm1g, Fndc4, Gm19457, Zfp512, ENSMUSG00000106950, Slc4a1ap, Supt7l, AI839979, Gm43809, Mrpl33, Rbks, Babam2, ENSMUSG00000107220, Plb1, ENSMUSG00000107211, Ppp1cb, Gm43312, Yes1, ENSMUSG00000107277, Gm43852, Pisd, Gm43849,
Slc5a1, Ctbp1, Maea, Uvssa, Slbp, ENSMUSG00000106834, Fgfr3, ENSMUSG00000106896, Gm30708, Mir7024, Nelfa, Nicol1, Poln, Haus3, Zfyve28, Cfap99, Gm43458, Tnip2, Slc75a1, Msantd1, Rgs12, Mir3097, Dok7, E130018O15Rik, Hmx1,
ENSMUSG00000103608, Cpz, Plk-ps1, Gm43860, Trmt44, Acox3, Htra3, Sh3tc1, Ablim2, H2af-ps1, Psapl1, Sorcs2, Grpel1, 2210406O10Rik, Tada2b, Cfap184, Mrfap1, Man2b2, Ppp2r2cos, Gm42506, Wfs1, Jakmip1, Gm1043, ENSMUSG00000088707, Crmp1
